abnormal cell death
Drosophila melanogaster, FlyBase phenotype annotations (phenotypic class, or the anatomical structure affected)

Phenotype that is a change in the amount of cell death in a whole animal or in some specific organ tissue or clone of cells compared to wild-type. This may be due to effects on the regulation of cell death (GO:0010941) or in cell death (GO:0008219) pathways themselves.

Identifier: FBcv:0000424
Synonyms: cell death defective
Parent terms: is a phenotype
Child terms with annotated genes: increased cell death (345); decreased cell death (84)
Aspect: phenotypic class
Further genes annotated only to more specific terms: 374

Genes whose perturbation gives this phenotype (41):
- foi (fear-of-intimacy): foi<C887> (embryonic stage, recessive) PMID:27068109
- msk (moleskin): msk<5> (larval stage, somatic clone) PMID:16540506
- skl (sickle): skl<e2> PMID:23519152; skl<e1> PMID:23519152; skl<e3> PMID:23519152
- Atg1 (Autophagy-related 1): Atg1<Δ3D> (germline clone) PMID:21151027; Atg1<Δ3D> (germline clone, oogenesis stage S14) PMID:19557011; Atg1<Δ3D> (somatic clone) PMID:21151027
- cathD (cathepsin D): cathD<6> (oogenesis stage S14) PMID:19557011; cathD<1> (oogenesis stage S14) PMID:19557011; cathD<21> (oogenesis stage S14) PMID:19557011; 1 more
- RpL30 (Ribosomal protein L30): RpL30<01265>
- Drep1 (DNA fragmentation factor-related protein 1): Drep1<P> PMID:12381665; Drep1<P> (oogenesis stage S14) PMID:19557011; Drep1<P> (conditional) PMID:19557011
- numb (numb): numb<1> PMID:12874131
- hpo (hippo): hpo<KC202> (somatic clone) PMID:14502294
- grim (grim): grim<GMR.PC> PMID:9814704; grim<GMR.PC> PMID:10655220
- Dp (DP transcription factor): Dp<hs.PD> PMID:12464435; Dp<a1> PMID:12464435
- Drice (Death related ICE-like caspase): Drice<Δ1> PMID:21120926; Drice<Δ1> (somatic clone) PMID:17682052; Drice<Δ1> (drug conditional) PMID:16887831
- Dronc (Death regulator Nedd2-like caspase): Dronc<I24> PMID:17464325; Dronc<I24> PMID:21120926; Dronc<51> (somatic clone) PMID:17682052; 2 more
- rpr (reaper): rpr<GMR.PW> PMID:9814704; rpr<GMR.PH> PMID:8548811
- hid (head involution defective): hid<RNAi.hs> (cold sensitive) PMID:16198330; hid<GMR.PG> PMID:9814704; hid<hs.PG> PMID:9814704; 1 more
- Strica (Ser/Thr-rich caspase): Strica<2> PMID:17464325; Strica<3> PMID:17464325
- Dcp-1 (Death caspase-1): Dcp-1<Prev1> PMID:21120926; Dcp-1<Prev1> (P-stage, recessive) PMID:26022392; Dcp-1<2> (adult stage, nutrition conditional) PMID:22992958; 2 more
- Abd-B (Abdominal B): Abd-B<M1> (female limited, larval stage, somatic clone) PMID:31371379
- Diap2 (Death-associated inhibitor of apoptosis 2): Diap2<7c> (conditional) PMID:18166655
- EcR (Ecdysone receptor): EcR<RNAi.hs.PL> PMID:10985382
- spin (spinster): spin<1> (oogenesis stage S14) PMID:19557011; spin<1> (germline clone, oogenesis stage S14) PMID:19557011; spin<k09905> (germline clone, oogenesis stage S14) PMID:19557011; 2 more
- dsh (dishevelled): dsh<4> (embryonic stage) PMID:3803719; dsh<3> (embryonic stage) PMID:3803719
- Akt (Akt kinase): Akt<1> (embryonic stage, maternal effect, recessive) PMID:10962553
- drpr (draper): drpr<Δ5> (adult stage, nutrition conditional) PMID:22992958; drpr<Δ5> (adult stage, germline clone, nutrition conditional) PMID:22992958
- egr (eiger): egr<3> (adult stage, nutrition conditional) PMID:22992958
- spi (spitz): spi<1> (somatic clone, third instar larval stage) PMID:17512517
- abs (abstrakt): abs<14B> (recessive, heat sensitive) PMID:10607561
- dor (deep orange): dor<4> (oogenesis stage S14) PMID:19557011
- p53 (p53): p53<5A-1-4> (conditional) PMID:18845846; p53<5A-1-4> (conditional) PMID:15340070; p53<-ns> PMID:12672954
- Lrrk (Leucine-rich repeat kinase): Lrrk<unspecified> PMID:25288684
- lok (loki): lok<p6> (conditional) PMID:18845846
- E2f1 (E2F transcription factor 1): E2f1<i2> PMID:12464435
- Top1 (Topoisomerase 1): Top1<77> PMID:10885744
- rst (roughest): rst<D> (dominant) PMID:12782271
- Trf2 (TATA box binding protein-related factor 2): Trf2<G0039> PMID:17948312
- Diap1 (Death-associated inhibitor of apoptosis 1): Diap1<UASp.cPa> (adult stage, nutrition conditional) PMID:22992958; Diap1<5> (recessive) PMID:10481910
- Dark (Death-associated APAF1-related killer): Dark<2> PMID:23519152; Dark<1> PMID:23519152; Dark<CD4> PMID:16672345; 5 more
- Hipk (Homeodomain interacting protein kinase): Hipk<S134313> (somatic clone) PMID:17682052; Hipk<w.D1> (maternal effect) PMID:17682052; Hipk<w.D1> (somatic clone) PMID:17682052
- DNaseII (Deoxyribonuclease II): DNaseII<lo> (conditional) PMID:19557011; DNaseII<lo> (oogenesis stage S14) PMID:19557011; DNaseII<lo> (germline clone, oogenesis stage S14) PMID:19557011; 1 more
- dco (discs overgrown): dco<le88> (cell autonomous, recessive, somatic clone) PMID:10556065
- Fhos (Formin homology 2 domain containing): Fhos<01629> PMID:22422652; Fhos<e58> PMID:22422652
